fatty acid elongation, polyunsaturated fatty acid
Xenopus tropicalis, Gene Ontology annotations

Elongation of a fatty acid chain into which two or more C-C double bonds have been introduced.

Identifier: GO:0034626
Parent terms: is a fatty acid elongation, unsaturated fatty acid
Aspect: biological process
Evidence codes: IBA biological aspect of ancestor; IEA electronic annotation

Genes annotated directly: acts upstream of or within, IEA | involved in, IBA (4):
- elovl2 (ELOVL fatty acid elongase 2)
- elovl7 (ELOVL fatty acid elongase 7)
- elovl4 (ELOVL fatty acid elongase 4)
- elovl5 (ELOVL fatty acid elongase 5)

Genes annotated directly: involved in, IBA (4):
elovl1, elovl3, elovl6, MGC115163
